Organism: Homo sapiens
Source: GeneSigDB
Tissue: Bone
Study organism: Human
Platform: affy_HG-U95Av2
Source paper: PMID 15355895, Table11

Genes (7):
- PHOX2B (paired like homeobox 2B)
- NSD2 (nuclear receptor binding SET domain protein 2)
- RHOH (ras homolog family member H)
- ZFP36L1 (ZFP36 like 1 zinc finger CCCH-type)
- CALM1 (calmodulin 1)
- EIF5 (eukaryotic translation initiation factor 5)
- TMED10 (transmembrane p24 trafficking protein 10)

Signature: Bone_Dring04_8genes_MeanDiffByChrom
Table 1 Genes with significant mean differences between t(4;14) and non-t(4;14) cases located on chromosomes 4p and 14q
